Pathway: Synthesis of pyrophosphates in the cytosol
Species: Rattus norvegicus
Database: Reactome, Enrichment Map gene sets
Identifier: 10186081
Note: members projected from human orthologs

Genes (8):
Nudt3, Ppip5k1, Itpk1, Nudt4, Ip6k3, Ppip5k2, Ippk, Ip6k1
